GO term: deubiquitinase activator activity
Species: Mus musculus
Database: Gene Ontology annotations
Description: Binds to and increases the activity of a deubiquitinase.
Identifier: GO:0035800
Parent terms: is a peptidase activator activity
Aspect: molecular function
Evidence codes: IBA biological aspect of ancestor; IEA electronic annotation; IMP mutant phenotype; ISO sequence orthology; ISS sequence or structural similarity

Genes annotated directly (8):
- Tgfb1 (transforming growth factor, beta 1): enables, ISO
- Tifab (TRAF-interacting protein with forkhead-associated domain, family member B): enables, IMP (has input Usp15) PMID:32101751; IBA; IEA
- Wdr48 (WD repeat domain 48): enables, ISS; IEA; ISO
- Dmwd (dystrophia myotonica-containing WD repeat motif): enables, ISS; IBA; ISO
- Wdr20rt (WD repeat domain 20, retrogene): enables, ISS; IBA; ISO
- Tank (TRAF family member-associated Nf-kappa B activator): enables, ISS; ISO
- Wdr20 (WD repeat domain 20): enables, ISO
- Vcp (valosin containing protein): enables, IEA; ISO
